# Early or threatened labor; hemorrhage in early pregnancy

Organism: Homo sapiens
Source: Enrichr library PheWeb 2019
Set type: genes mapped to variants associated with a trait
Resource: http://pheweb.sph.umich.edu/

Genes (37):
- ADAMTS16 (ADAM metallopeptidase with thrombospondin type 1 motif 16)
- ARHGAP42 (Rho GTPase activating protein 42)
- ARHGEF10L (Rho guanine nucleotide exchange factor 10 like)
- BCL11A (BCL11 transcription factor A)
- BIN1 (bridging integrator 1)
- BLCAP (BLCAP apoptosis inducing factor)
- CACNA1A (calcium voltage-gated channel subunit alpha1 A)
- CHST11 (carbohydrate sulfotransferase 11)
- DELEC1 (deleted in esophageal cancer 1)
- ELL2 (elongation factor for RNA polymerase II 2)
- EPB41L4A (erythrocyte membrane protein band 4.1 like 4A)
- FGF4 (fibroblast growth factor 4)
- FOXF2 (forkhead box F2)
- FOXQ1 (forkhead box Q1)
- LINC02911 (long independently transcribed non-coding RNA 2911)
- LRFN5 (leucine rich repeat and fibronectin type III domain containing 5)
- NCAM2 (neural cell adhesion molecule 2)
- NFIA (nuclear factor I A)
- NFKBIZ (NFKB inhibitor zeta)
- NREP (neuronal regeneration related protein)
- OLFM4 (olfactomedin 4)
- PDZD7 (PDZ domain containing 7)
- PKIA (cAMP-dependent protein kinase inhibitor alpha)
- PRRX2 (paired related homeobox 2)
- R3HDM2 (R3H domain containing 2)
- RCSD1 (RCSD domain containing 1)
- RESF1 (retroelement silencing factor 1)
- RNF152 (ring finger protein 152)
- RRAS2 (RAS related 2)
- SERPINA1 (serpin family A member 1)
- SORCS2 (sortilin related VPS10 domain containing receptor 2)
- SPTLC3 (serine palmitoyltransferase long chain base subunit 3)
- SQOR (sulfide quinone oxidoreductase)
- STIM1 (stromal interaction molecule 1)
- STXBP5L (syntaxin binding protein 5L)
- TLE4 (TLE family member 4, transcriptional corepressor)
- WWOX (WW domain containing oxidoreductase)
